# WP1254 Apoptosis

Organism: Mus musculus
Source: miEAA, miRWalk Pathways mature

microRNAs (59):
mmu-miR-503-5p, mmu-miR-324-3p, mmu-miR-223-3p, mmu-miR-34b-5p, mmu-miR-34a-5p, mmu-miR-541-5p, mmu-miR-10a-5p, mmu-miR-181a-5p, mmu-miR-1a-3p, mmu-miR-136-5p, mmu-mir-29a, mmu-miR-146a-5p, mmu-miR-16-5p, mmu-miR-19b-3p, mmu-miR-122-5p, mmu-miR-9-5p, mmu-miR-149-5p, mmu-miR-17-5p, mmu-miR-301b-3p, mmu-miR-210-3p, mmu-miR-92a-3p, mmu-miR-106b-5p, mmu-miR-125b-5p, mmu-miR-425-5p, mmu-let-7b-5p,
mmu-miR-15a-5p, mmu-miR-466h-5p, mmu-miR-195a-5p, mmu-miR-101a-3p, mmu-miR-29b-3p, mmu-miR-468-3p, mmu-miR-451a, mmu-miR-340-5p, mmu-miR-134-5p, mmu-miR-497a-5p, mmu-miR-23a-3p, mmu-miR-31-5p, mmu-miR-155-5p, mmu-let-7c-5p, mmu-miR-362-5p, mmu-miR-449a-5p, mmu-miR-351-5p, mmu-miR-133a-3p, mmu-miR-297a-5p, mmu-miR-124-3p, mmu-miR-181a-1-3p, mmu-miR-758-3p, mmu-miR-30e-5p, mmu-miR-26a-5p, mmu-miR-24-3p,
mmu-miR-298-5p, mmu-miR-181b-5p, mmu-miR-221-3p, mmu-mir-483, mmu-miR-34c-5p, mmu-miR-7b-5p, mmu-miR-709, mmu-miR-21a-5p, mmu-miR-203-3p
